Gene set: enlarged lateral ventricles
Species: Mus musculus (genes given as human orthologs)
Database: Harmonizome dataset MPO Gene-Phenotype Associations
Link: http://www.informatics.jax.org/searches/Phat.cgi?id=MP:0008535
Set type: phenotype
Association: gene-phenotype associations from phenotyping studies of knockout mice
Measurement: association by various assays depending on phenotype

Genes (49):
- ADGRA2 (adhesion G protein-coupled receptor A2)
- AK7 (adenylate kinase 7)
- ANK2 (ankyrin 2)
- AP4E1 (adaptor related protein complex 4 subunit epsilon 1)
- ASPA (aspartoacylase)
- ASPM (assembly factor for spindle microtubules)
- ATP1B2 (ATPase Na+/K+ transporting subunit beta 2)
- ATXN1L (ataxin 1 like)
- B4GALT2 (beta-1,4-galactosyltransferase 2)
- BBS1 (Bardet-Biedl syndrome 1)
- BBS2 (Bardet-Biedl syndrome 2)
- BBS4 (Bardet-Biedl syndrome 4)
- BRD7 (bromodomain containing 7)
- CABLES1 (Cdk5 and Abl enzyme substrate 1)
- CACNA1C (calcium voltage-gated channel subunit alpha1 C)
- CD247 (CD247 molecule)
- CDON (cell adhesion associated, oncogene regulated)
- CHL1 (cell adhesion molecule L1 like)
- CLCN3 (Cl-/H+ antiporter 3)
- DNAAF2 (dynein axonemal assembly factor 2)
- DNAH5 (dynein axonemal heavy chain 5)
- DSCAM (DS cell adhesion molecule)
- EIF4H (eukaryotic translation initiation factor 4H)
- FES (FES proto-oncogene, tyrosine kinase)
- FGFR2 (fibroblast growth factor receptor 2)
- FZD3 (frizzled class receptor 3)
- HSD17B2 (hydroxysteroid 17-beta dehydrogenase 2)
- HSF2 (heat shock transcription factor 2)
- HTT (huntingtin)
- LBR (lamin B receptor)
- MAP1B (microtubule associated protein 1B)
- MKKS (MKKS centrosomal shuttling protein)
- NFIX (nuclear factor I X)
- NPAS3 (neuronal PAS domain protein 3)
- NRDC (nardilysin convertase)
- PDE11A (phosphodiesterase 11A)
- PHGDH (phosphoglycerate dehydrogenase)
- PTPN9 (protein tyrosine phosphatase non-receptor type 9)
- RND3 (Rho family GTPase 3)
- SDCCAG8 (SHH signaling and ciliogenesis regulator SDCCAG8)
- SLC25A12 (solute carrier family 25 member 12)
- SOX2 (SRY-box transcription factor 2)
- TSKU (tsukushi, small leucine rich proteoglycan)
- USP18 (ubiquitin specific peptidase 18)
- VAC14 (VAC14 component of PIKFYVE complex)
- VANGL2 (VANGL planar cell polarity protein 2)
- WASF1 (WASP family member 1)
- ZIC2 (Zic family zinc finger 2)
- ZNF423 (zinc finger protein 423)
